# AP1B1

Organism: Homo sapiens
Source: miEAA, NPInter mature

microRNAs (11):
hsa-miR-1224-3p, hsa-miR-133a-3p, hsa-miR-133b, hsa-miR-21-3p, hsa-miR-2117, hsa-miR-4269, hsa-miR-455-3p, hsa-miR-579-3p, hsa-miR-664a-3p, hsa-miR-769-3p, hsa-miR-942-5p
